ZNF445 (zinc finger protein 445)
Homo sapiens, ChEA3 tissue library, ovary

Content: genes co-expressed with the factor in samples of this tissue

Co-expressed genes (300):
SLC35E3, FAM221A, HLA-V, RILPL2, ADAMTSL3, GNRHR2, RASEF, HNRNPA1P54, RPAP2, TOGARAM2, ASTN2, CNR2, MORC4, BORCS8, TRIM72, MIPOL1, ZNF26, CDKL5, NOPCHAP1, SSTR2, SEPTIN7P2, KIAA1328, KLRD1, PCDHA4, CCDC122,
AGO3, ZNF556, SAG, CA5A, CCDC125, MAB21L3, METTL2B, BLOC1S6, CYB5R5, POU2AF1, PEX26, PEAK1, SFI1, MYLK3, ASB3, ATP9B, HELB, RP11-814E24.1, FAM228B, ADAMTS4, LRMDA, TBC1D8B, ZBTB8A, CYSLTR1, FRK,
C4orf36, RPS6KA5, TMEM45A, ZC3H11D, AC073065.3, DPPA4, IGHVII-30-43, FAM241A, AC092933.4, GABPB2, ZNF8, HINFP, WDPCP, LRRC57, AC009060.1, REXO1L1P, RP11-74M13.4, STK33, MTRFR, OPHN1, ORAI2, MPV17L, NECTIN4-AS1, ZBTB25, EPB41L4A,
CLN5, ATXN3, HLA-DQA1, DMAC2L, TSPAN10, ZNF506, RP11-124L9.2, FGF13, CACNA1A, PIPSL, YIPF4, ZNF788P, NEGR1, ZNF554, AL691477.1, RP11-286N22.8, MROH7, INTU, FSIP2, AL354828.2, RP11-307A17.2, AC062016.2, NUPR1, CYP3A5, TCF23,
PDE12, CHST12, ABCC9, RNFT2, AC144838.2, ACTR3BP2, ZNF397, ZNF66, AC007347.1, ZNF101, L2HGDH, BTBD7P1, PSG2, HOOK3, SLC4A1APP2, ZNF844, TMEM212, SPIRE2, TRMT9B, PLEKHM1P1, CFAP69, TMEM192, KCNK6, PCSK7, ZNF382,
SOD2, IGHVII-20-3, ARMC10, USHBP1, MTND6P2, NDUFV3, KPNA5, C2orf92, LSAMP, AL353898.1, SKINT1L, TSLIG3C, WDR31, PCSK5, AC004824.1, AC004824.2, CFAP53P1, C12orf76, ZNF519, ZNF37BP, MPLKIP, CCT6B, SLC38A6, MTND6P14, NANOG,
ZNF793, OLA1P3, AC131263.1, GRM2, CTA-369K23.1, TCAF2, AP1M1, BTBD9, RP11-44M6.3, KYNU, TMEM266, MTCO1P49, ADAM32, ZSCAN30, RNF125, SLC4A8, RP11-59E19.3, CLN3, ZNF585B, RP11-229P13.2, ZKSCAN3, FBXO48, MTND5P17, MTND2P7, AP4S1,
AC090154.1, TAF8, CT476828.21, CT476828.5, KCNB1, CCNT2P1, RP1-76C18.1, MTND2P33, CFAP251, SH2D3A, MTCYBP15, AL596220.1, NEDD4, P2RX5-TAX1BP3, PGBD4, AC073657.1, GTF2IRD2, MAPKAPK5, ZNF891, ODF2L, ZNF587, CFAP74, METTL21A, NIBAN3, SZT2,
ZNF383, RP11-484L7.2, LYRM7, PPP1R26P3, RAD51D, MTND2P20, AC018717.2, MTND2P22, RP11-234B24.5, GDPGP1, TCEANC2, MPTX1, MSH5, ZNF264, CEACAM22P, ZNF471, SLC25A16, BTBD19, RP11-111M22.2, KCNJ6, RP11-740C1.2, WHAMMP3, ZNF426, MROH4P, ZNF766,
CTB-159G17.3, NUGGC, ZNF713, FMO10P, EFHC1, MTCO1P47, ZNF546, CACNA1D, MTND1P30, XPNPEP3, ZNF674, DACT3, RP11-335L23.2, CYP11B2, SMAD2, AC073333.1, FBXL18, DNAL1, HHLA2, SFT2D2, ZNF273, AC093826.1, GATD1, ACOT11, RP11-362I1.2,
CCDC169, PCDHGA6, RP11-1217F2.18, MTND2P15, ZNF670-ZNF695, MTND2P4, AL645728.1, ELMOD3, AL132640.1, DPY19L2P2, CYB5R4, DDHD1, ZPR1, RP11-153I24.5, TARM1, AC009299.4, SERTAD4BP, MTND1P31, OR5AP1P, RP11-68D16.2, RP11-566K19.12, ZNF490, NEFMP1, CYCSP53, SGO1P2,
TIGD1, MTND6P15, ZNF785, SLC1A6, HEMK1, PABPC1P12, NPM1P40, DFFB, IFT81, STARD9, SCAI, FEM1A, RP11-432M8.15, MTO1, TLR12P, ALG11, AC110926.4, CRX, CFAP54, MDM4, MTATP6P14, SCD5, ATP10B, GLYCAM1, MORN3
